# PMC7876020-41467 2021 21217 MOESM9 ESM.xlsx-MARA TF Up And down-Supplementary Data 7

Organism: Homo sapiens
Source: Enrichr library Rummagene signatures
Set type: gene sets mined from supplementary tables of open-access papers
Resource: https://rummagene.com/

Labelled up (15):
HES1, YY1, ZBTB14, RBPJ, TP53, TFCP2, EBF1, CREB1, SPIB, EHF, PATZ1, KLF4, ATF4, CTCF, RREB1

Study: PMC7876020
